Disease: centronuclear myopathy 2
Species: Xenopus laevis
Database: Alliance of Genome Resources disease annotations
Description: An autosomal recessive centronuclear myopathy that has material basis in homozygous or compound heterozygous mutation in BIN1 on 2q14.3.
Identifier: DOID:0111220
Synonyms: autosomal recessive centronuclear myopathy 2; BIN1-RELATED CONDITION; CNM2
Parent terms: is a autosomal recessive centronuclear myopathy; is a congenital structural myopathy
Evidence codes: IEA electronic annotation

Associated genes (2):
- bin1.L (bridging integrator 1 L homeolog): implicated via orthology, IEA based on BIN1 (Hsa)
- bin1.S (bridging integrator 1 S homeolog): implicated via orthology, IEA based on BIN1 (Hsa)
